# CIN5 (Cin5p)

Organism: Saccharomyces cerevisiae
Source: TFLink, small-scale evidence

Targets (6):
- CCC1 (Ccc1p): array technology/partial DNA sequence identification by hybridization,tag visualisation by luciferase assay [Yeastract]; PMID 25368382, 24170807, 18931682
- DCS2 (5'-(N(7)-methyl 5'-triphosphoguanosine)-(mRNA) diphosphatase): array technology/partial DNA sequence identification by hybridization,northern blot,reverse transcription pcr [Yeastract]; PMID 14680476, 24170807, 18931682
- GPP2 (glycerol-1-phosphatase GPP2): northern blot,reverse transcription pcr [Yeastract]; PMID 14680476, 24170807
- GPD1 (glycerol-3-phosphate dehydrogenase (NAD(+)) GPD1): chromatin immunoprecipitation array,quantitative reverse transcription pcr [Yeastract]; PMID 25572496, 19487574, 24170807
- GCY1 (glycerol 2-dehydrogenase (NADP(+)) GCY1): chromatin immunoprecipitation array,northern blot,reverse transcription pcr [Yeastract]; PMID 14680476, 19487574, 24170807
- TDH1 (glyceraldehyde-3-phosphate dehydrogenase (phosphorylating) TDH1): array technology/partial DNA sequence identification by hybridization,chromatin immunoprecipitation array,quantitative reverse transcription pcr [Yeastract]; PMID 25572496, 20385592, 19487574, 24170807
